GO term: lipid chaperone activity
Species: Homo sapiens
Database: Gene Ontology annotations
Description: Binding to a lipid and delivering it to an acceptor protein, including enzymes, nuclear receptors, and other lipid-binding proteins. The lipid may be presented while bound to the chaperone for enzymatic modification or signaling, or fully transferred to the acceptor protein.
Identifier: GO:7770043
Parent terms: is a lipid carrier activity
Aspect: molecular function
Evidence codes: IDA direct assay

Genes annotated directly (2):
- PSAP (prosaposin): enables, IDA PMID:12813057; IDA (part of galactosylceramide catabolic process; occurs in endolysosomal intralumenal vesicle membrane; has input beta-galactosylceramide; has output beta-galactosylceramide) PMID:16905746; IDA (part of sphingolipid catabolic process; has input N-acyl-beta-D-galactosylsphingosine; has output N-acyl-beta-D-galactosylsphingosine) PMID:16905746; IDA PMID:16905746; 6 more
- GM2A (ganglioside GM2 activator): enables, IDA (part of ganglioside catabolic process; occurs in endolysosomal intralumenal vesicle membrane; has input N-acetyl-beta-D-galactosaminyl-(1->4)-beta-D-3-sulfogalactosyl-(1->4)-beta-D-glucosyl-(1<->1')-ceramide(1-); has output N-acetyl-beta-D-galactosaminyl-(1->4)-beta-D-3-sulfogalactosyl-(1->4)-beta-D-glucosyl-(1<->1')-ceramide(1-)) PMID:11707436; IDA (part of ganglioside catabolic process; has input N-acetyl-beta-D-galactosaminyl-(1->4)-[alpha-N-acetylneuraminyl-(2->3)]-beta-D-galactosyl-(1->4)-beta-D-glucosyl-(1<->1)-ceramide(1-); has output N-acetyl-beta-D-galactosaminyl-(1->4)-[alpha-N-acetylneuraminyl-(2->3)]-beta-D-galactosyl-(1->4)-beta-D-glucosyl-(1<->1)-ceramide(1-)) PMID:30988135
